Set: PMC3430588-1477-3155-10-16-S3.pdf-13-THAP8 THAP8
Species: Homo sapiens
Database: Enrichr library Rummagene transcription factors
Study: PMC3430588
Set type: gene sets mined from supplementary tables of open-access papers
Resource: https://rummagene.com/

Genes (25):
LCP1 PTGS2 CCSER2 FXYD3 NKX2-8 UGT1A6 SRPX2 PMAIP1 RRAGC GSR B4GALNT1 GPR183 SV2A EREG RIGI NFKB2 LMCD1 HECW2 MEGF6 KIAA0513 TRAPPC6A NFIL3 ASAH1 CD180 IGFBP1
